Relations of Homo sapiens LYAR in MSigDB transcription factor motif sets, through Pathway Commons

LYAR has its expression controlled by E2F1; MAX; MYB; MYC.